ZNF582 (Homo sapiens): relations recorded in curated interaction databases

ZNF582 interacts with CUL3 (BioGRID) [PMID 35563538]; CUL4B (BioGRID) [PMID 28225217]; NECTIN4 (IntAct/BioGRID) [PMID 26186194, 28514442, 33961781]; RNF123 (BioGRID) [PMID 29676528].